# MYL12A

Organism: Homo sapiens
Source: Harmonizome dataset Pathway Commons Protein-Protein Interactions
Set type: interacting protein
Association: protein-protein associations from low-throughput or high-throughput protein-protein interaction data
Measurement: association by data aggregation

myosin, light chain 12A, regulatory, non-sarcomeric. This gene encodes a nonsarcomeric myosin regulatory light chain. This protein is activated by phosphorylation and regulates smooth muscle and non-muscle cell contraction. This protein may also be involved in DNA damage repair by sequestering the transcriptional regulator apoptosis-antagonizing transcription factor (AATF)/Che-1 which functions as a repressor of p53-driven apoptosis. Alternate splicing results in multiple transcript variants. A pseudogene of this gene is found on chromosome 8.[provided by RefSeq, Dec 2014] (NCBI Entrez Gene Database, 10627)

Genes (849):
A2M ABL1 ABLIM1 ABLIM3 ABO ACLY ACTA2 ACTB ACTC1 ACTG1 ACTG2 ACTN1 ACTN2 ACTN3 ACTN4 ACTR1A ACTR2 ACTR3 ADD1 AGO1 AGO3 AGR2 AKR7A2 AKT1 ALYREF
ANAPC10 ANKRD18A ANP32A ANP32B ANXA1 ANXA11 ANXA2 ANXA4 ANXA6 ANXA7 AP1B1 AP2A1 AP2A2 AP2B1 AP2M1 AP2S1 AP3B1 AP3D1 AP3S1 APOL2 ARCN1 ARF1 ARF4 ARF5 ARHGEF10L
ARHGEF5 ARHGEF7 ARL1 ARL8B ARNT ARPC1A ARPC2 ARPC3 ARPC4 ARPC5 ASF1A ASH2L ATAD3A ATP1A1 ATP1B3 ATP5F1A B2M BACH1 BANK1 BCAS2 BCL7C BCLAF1 BET1 BPNT1 BRCA1
BYSL BZW1 C1orf35 C1QBP CACNA1S CAD CALM1 CAMK2D CAMK2G CAMSAP3 CAND1 CAP1 CAPZA1 CAPZB CARM1 CBL CBLB CBR1 CCDC59 CCM2L CCT8 CD4 CD44 CD46 CD59
CD63 CD81 CD9 CDC23 CDC42 CDC42BPA CDC42BPB CDC73 CDCP1 CDK1 CDK2 CDK6 CDKN2A CELF2 CENPE CEP250 CEP55 CFL1 CFL2 CHAF1A CHCHD2 CHMP4B CHUK CIT CLASP1
CLDN3 CLINT1 CLTA CLTC CMAS CNN2 CNOT12 COA5 COBLL1 COG3 COL1A1 COPB1 COPG2 COPZ1 CORO1B CORO1C COX5B CPNE1 CPSF6 CSE1L CSK CSNK2A1 CSNK2A2 CSNK2B CST4
CSTA CTNNA1 CTPS1 CTTN CUL2 DAP3 DAPK3 DAZAP1 DBN1 DCAF1 DDA1 DDX1 DDX21 DDX39B DDX3X DDX5 DDX6 DES DHRS2 DHX57 DHX9 DLD DLST DNAJA2 DNAJC9
DNM2 DOCK1 DOCK5 DST DSTN DTYMK DUT DYNC1LI1 DYNLL1 DYNLL2 E2F4 ECT2 EEF1A1 EEF1A2 EEF1B2 EEF1G EEF2 EFNB1 EFNB2 EFNB3 EGFR EHD1 EIF1B EIF3A EIF3B
EIF3C EIF3CL EIF3D EIF3E EIF3F EIF3H EIF3I EIF3K EIF3M EIF4A1 EIF4A2 EIF4A3 EIF4EBP3 EML4 ENO1 EPB41 EPB41L1 EPB41L2 EPCAM EPHA3 EPHB1 EPHB2 EPHB3 EPHB4 EPHB6
EPPK1 ERH ERRFI1 ESS2 EWSR1 EZR FAF1 FAM151B FARSB FASN FCHO2 FEN1 FIP1L1 FIS1 FLII FLNA FLNB FLNC FLYWCH1 FNTA FSCN1 FUS FYN G3BP1 GAPDH
GATAD2A GBE1 GCN1 GET3 GET4 GFAP GIPC1 GIT1 GLS GMFB GNAI2 GNL3L GOLGA4 GPA33 GPC4 GRB2 GRWD1 GSN GSTM1 GSTM3 GSTP1 GTF2I GTF3C3 GTSE1 H1-0
H1-2 H1-3 H1-6 H2AC13 H2AC19 H2AJ H2AX H2BC15 H2BC21 H2BC5 H2BC7 H2BC9 H3C2 H4C6 HADHA HADHB HBA2 HERC1 HEY1 HIKESHI HLA-A HLA-B HMGB1 HMMR HNRNPA1
HNRNPA2B1 HNRNPA3 HNRNPAB HNRNPC HNRNPCL1 HNRNPD HNRNPF HNRNPH1 HNRNPH2 HNRNPK HNRNPL HNRNPM HNRNPR HNRNPU HOXA9 HOXB9 HOXC8 HOXC9 HSP90AA1 HSP90AB1 HSPA1B HSPA1L HSPA4 HSPA5 HSPA6
HSPA8 HSPA9 HSPB1 HSPD1 HTRA1 HYPK IER3IP1 IFIT5 IGBP1 IGF2BP2 IKBKE IKBKG ILF3 IMPDH2 IPO5 IPO7 IQGAP1 IQGAP2 ITCH ITGA2 ITGA3 ITGA4 ITGA6 ITGAV ITGB1
ITGB4 ITGB5 ITPR3 IWS1 KDM1A KIF5A KIF5B KLF16 KPNB1 KRAS KRT17 KRT18 KRT5 KRT6C KRT7 KRT8 LAMP1 LCK LDHA LDHB LENG1 LIG4 LIMA1 LIMS1 LIN37
LIN52 LIN54 LIN9 LMNA LMO7 LPCAT2 LRPPRC LRRC57 LRRFIP1 LRRFIP2 LSM14A LSM2 LUC7L2 LUZP1 MAGED2 MAMDC2 MAP1A MAP3K3 MAP4 MAP7D2 MAPRE1 MARCKS MARCKSL1 MARK2 MATR3
MAZ MCAM MCC MCM6 MDC1 MED30 MED8 MIF MKI67 MME MMRN1 MOGS MPRIP MRPL12 MRPL17 MRPS21 MRPS22 MRPS23 MRPS28 MRPS35 MSANTD4 MSN MSX1 MTR MUC13
MX1 MYBL1 MYBL2 MYH10 MYH11 MYH13 MYH14 MYH2 MYH3 MYH7 MYH9 MYL11 MYL12B MYL3 MYL6 MYL6B MYL9 MYLK MYLK2 MYO18A MYO1A MYO1B MYO1C MYO1D MYO3B
MYO6 MZT2B NAA15 NACA NAP1L1 NAP1L4 NASP NCK2 NCOR1 NDUFB4 NEFM NEXN NONO NPM1 NQO2 NUCLEOLIN NUDC NUP155 NUP50 OBSL1 PABPC1 PAK1 PAK2 PAK3 PARK7
PAWR PAXIP1 PCMT1 PCNA PDAP1 PDCD10 PDCD6 PDCD7 PDLIM7 PFKL PFKM PFKP PGGT1B PHACTR4 PHB1 PHGDH PIP PITPNB PKM PLA2G4A PLCB3 PLEC PLS3 PLXNB2 POLDIP2
POLR2A POLR2C POLR2H PPIA PPIL1 PPP1CA PPP1CB PPP1CC PPP1R12A PPP1R9B PPP3CA PPP6R3 PRC1 PRDX1 PRKAB1 PRKDC PRKN PRMT1 PRMT5 PRPF19 PRPF31 PRPF8 PRRC1 PSMD2 PTBP1
PTBP3 PTGES2 PTGFRN PTPN11 PTPRA PTTG1IP RAB10 RAB11A RAB12 RAB14 RAB15 RAB1A RAB21 RAB23 RAB5A RAB5B RAB5C RAB6A RAB7A RAB8A RAB8B RABAC1 RABL6 RAC1 RAC2
RAC3 RACGAP1 RACK1 RAE1 RAI14 RALB RALY RAN RANGAP1 RBBP4 RBBP7 RBFOX2 RBL2 RBM39 RCBTB1 RCC2 RDX RER1 RHOB RHOC RHOG RIN2 RIPK3 RNPC3 RPL10
RPL10A RPL11 RPL12 RPL13 RPL13A RPL14 RPL18 RPL18A RPL21 RPL22 RPL23 RPL23A RPL24 RPL26 RPL27 RPL27A RPL28 RPL29 RPL3 RPL30 RPL31 RPL32 RPL35A RPL36 RPL38
RPL4 RPL6 RPL7 RPL7A RPL8 RPLP0 RPLP1 RPLP2 RPRD1A RPRD1B RPS10 RPS11 RPS12 RPS13 RPS14 RPS15A RPS16 RPS18 RPS19 RPS19BP1 RPS2 RPS20 RPS23 RPS24 RPS25
RPS26 RPS27 RPS27L RPS28 RPS3 RPS3A RPS4X RPS5 RPS6 RPS7 RPS8 RPS9 RPSA RRAS RSU1 RTCB RTRAF RUVBL1 RUVBL2 S100A6 S100A7 S100A8 S100A9 S1PR5 SACK1D
SACS SAFB SAFB2 SAMHD1 SAR1B SARNP SART3 SCIN SDCBP SEC16A SEC24B SEC24C SEPTIN11 SEPTIN2 SEPTIN7 SEPTIN9 SERBP1 SERPINE1 SERPINH1 SET SF3B5 SHC1 SHMT2 SIN3A SKA3
SKIC3 SKIC8 SLC1A5 SLC25A11 SLC25A3 SLC25A4 SLC2A1 SLC2A14 SLC2A3 SLC7A1 SLK SMAD6 SMARCA5 SMARCB1 SMU1 SMURF2 SNAP29 SNRNP200 SNRNP35 SNRNP70 SNRPA SNRPB SNRPD1 SNRPD2 SNRPE
SNX2 SNX3 SORBS1 SOS1 SP1 SPECC1 SPECC1L SPTAN1 SPTBN1 SRC SRI SRP14 SRP19 SRP54 SRP68 SRP72 SRP9 SRSF10 SSBP1 SSRP1 STX3 STX7 SUMO2 SUPT4H1 SUV39H2
SVIL SYNCRIP SYNGR2 SYNPO TAF15 TAOK2 TARDBP TCEAL1 TERF2 TF TFCP2 TFDP1 TFDP2 TFRC TGIF2LY THOC2 THRAP3 TIA1 TICAM2 TIMM44 TMED1 TMED10 TMED2 TMED7 TMED9
TMOD3 TMPO TNFRSF1A TNIK TNPO1 TNPO2 TNRC6B TNRC6C TOMM34 TOMM70 TOPBP1 TP53 TP53BP1 TP63 TPD52 TPM1 TPM2 TRAF6 TRAPPC3 TRIM11 TRIM28 TRIM33 TRIP11 TSC2 TSLIG3A
TSNAX TSR1 TTN TUBA1A TUBA1B TUBA1C TUBA4A TUBB TUBB2A TUBB3 TUBB4B TUFM TXN UACA UBA52 UBB UBC UBD UBE2O UBE4B UBQLN2 UBR4 UBR5 UGDH UPF1
UPF2 UQCRB USP11 USP26 USP34 USP42 USP7 USP9X VASP VAT1 VAV2 VAV3 VCP VDAC1 VDAC2 VDAC3 VHL VIM VPS4B VSNL1 VTA1 WASF2 WASHC2C WASHC3 WASHC4
WDR1 WDR41 WDR48 WDR5 WWP1 WWP2 XPO1 XPO5 XRCC6 YBEY YBX1 YBX3 YIPF1 YKT6 YWHAE YWHAG YWHAH YWHAQ YWHAZ ZBTB4 ZMAT5 ZNF676 ZNF768 ZRANB2

Link: http://www.ncbi.nlm.nih.gov/gene/10627
